# microtubule associated complex

Organism: Bos taurus
Source: Gene Ontology annotations
Aspect: cellular component
Evidence codes: IBA biological aspect of ancestor; IEA electronic annotation; ISS sequence or structural similarity

Any multimeric complex connected to a microtubule.

Genes annotated directly (1):
- RP1 (RP1 axonemal microtubule associated): part of, IEA; ISS

Genes annotated directly: part of, IBA (4):
KIF27, MAP1A, MAP1B, MAP1S

Genes annotated directly: part of, IEA (11):
- PAFAH1B1 (platelet activating factor acetylhydrolase 1b regulatory subunit 1)
- DYNLL2 (dynein light chain LC8-type 2)
- GABARAP (GABA type A receptor-associated protein)
- NDEL1 (nudE neurodevelopment protein 1 like 1)
- DYNLL1 (dynein light chain LC8-type 1)
- HDAC6 (histone deacetylase 6)
- FNTB (farnesyltransferase, CAAX box, beta)
- FNTA (farnesyltransferase, CAAX box, subunit alpha)
- SHTN1 (shootin 1)
- DCTN3 (dynactin subunit 3)
- A0ABI0NU26

Further genes annotated to more specific terms (83):
ACTR10, ACTR1B, AURKA, AURKB, BIRC5, BORCS5, DCTN2, DCTN4, DCTN6, DNAAF19, DNAH1, DNAH11, DNAH12, DNAH14, DNAH2, DNAH3, DNAH5, DNAH6, DNAH7, DNAH8, DNAH9, DNAI1, DNAI2, DNAI3, DNAI4,
DNAI7, DNAL4, DRC1, DRC2, DYNC1H1, DYNC1I1, DYNC1I2, DYNC1LI1, DYNC1LI2, DYNC2H1, DYNC2I1, DYNC2I2, DYNC2LI1, DYNLRB1, DYNLRB2, DYNLT1, DYNLT2, DYNLT2B, DYNLT4, DYNLT5, F1N4G9, HAUS1, HAUS2, HAUS3, HAUS4,
HAUS5, HAUS6, HAUS7, INCENP, KATNA1, KATNAL1, KATNB1, KATNBL1, KIF12, KIF13A, KIF15, KIF16B, KIF18B, KIF1C, KIF20A, KIF20B, KIF22, KIF2A, KIF2B, KIF3A, KIF3B, KIF5A, KIF6, KIF7, KIFAP3,
KIFC3, KLC1, KLC2, KLC3, KLC4, LOC101902787, SNX4, TPR

Identifier: GO:0005875
Parent terms: is a protein-containing complex; part of microtubule cytoskeleton
Child terms with annotated genes: dynactin complex (6); kinesin complex (25); katanin complex (4); dynein complex (42); chromosome passenger complex (4); HAUS complex (7)
